Organism: Gallus gallus
Source: Gene Ontology annotations
Aspect: cellular component
Evidence codes: IBA biological aspect of ancestor; IEA electronic annotation

Genes annotated directly (2):
- GTPBP3 (GTP binding protein 3 (mitochondrial)): part of, IEA
- MTO1 (mitochondrial tRNA translation optimization 1): part of, IBA; IEA

GO term: GTPBP3-MTO1 complex
A protein complex consisting of GTP binding protein 3 (GTPBP3) and mitochondrial tRNA translation optimization 1 (MTO1). The complex catalyzes the formation of 5-taurinomethyluridine at wobble position U34 of mitochondrial tRNAs.
Identifier: GO:7770010
Synonyms: 5-taurinomethyluridine-tRNA synthase
Parent terms: is a transferase complex
